Gene list: NIHOVCAR3-ovary
Species: Homo sapiens
Database: Enrichr library Achilles fitness
Set type: genes whose shRNA knockdown changes the fitness of a cancer cell line more than in other lines
Resource: http://www.broadinstitute.org/achilles

Fitness increased (70):
- ACVR2B (activin A receptor type 2B)
- ADGRD2 (adhesion G protein-coupled receptor D2)
- AGAP6 (ArfGAP with GTPase domain, ankyrin repeat and PH domain 6)
- AGAP7P (ArfGAP with GTPase domain, ankyrin repeat and PH domain 7, pseudogene)
- AHCTF1 (AT-hook containing transcription factor 1)
- ALDOC (aldolase, fructose-bisphosphate C)
- ANGPT2 (angiopoietin 2)
- ARID4A (AT-rich interaction domain 4A)
- CALML5 (calmodulin like 5)
- CCNL1 (cyclin L1)
- CFD (complement factor D)
- CNKSR2 (connector enhancer of kinase suppressor of Ras 2)
- CNP (2',3'-cyclic nucleotide 3' phosphodiesterase)
- COX8A (cytochrome c oxidase subunit 8A)
- CP (ceruloplasmin)
- CPNE3 (copine 3)
- DDAH1 (dimethylarginine dimethylaminohydrolase 1)
- DSCAM (DS cell adhesion molecule)
- DUX4 (double homeobox 4)
- DUX4L2 (double homeobox 4 like 2 (pseudogene))
- DUX4L3 (double homeobox 4 like 3 (pseudogene))
- DUX4L4 (double homeobox 4 like 4 (pseudogene))
- DUX4L5 (double homeobox 4 like 5 (pseudogene))
- DUX4L6 (double homeobox 4 like 6 (pseudogene))
- DUX4L7 (double homeobox 4 like 7 (pseudogene))
- DUX4L8 (double homeobox 4 like 8 (pseudogene))
- DUX4L9 (double homeobox 4 like 9 (pseudogene))
- EDA (ectodysplasin A)
- EPCAM (epithelial cell adhesion molecule)
- FBXO9 (F-box protein 9)
- FKBP1A-SDCBP2 (FKBP1A-SDCBP2 readthrough (NMD candidate))
- GAP43 (growth associated protein 43)
- GATAD2A (GATA zinc finger domain containing 2A)
- GPR19 (G protein-coupled receptor 19)
- GUCY2C (guanylate cyclase 2C)
- H2BC14 (H2B clustered histone 14)
- HS6ST2 (heparan sulfate 6-O-sulfotransferase 2)
- HYLS1 (HYLS1 centriolar and ciliogenesis associated)
- IL26 (interleukin 26)
- KAT2B (lysine acetyltransferase 2B)
- MAPRE2 (microtubule associated protein RP/EB family member 2)
- MARF1 (meiosis regulator and mRNA stability factor 1)
- MICU2 (mitochondrial calcium uptake 2)
- MNT (MAX network transcriptional repressor)
- MOCS2 (molybdenum cofactor synthesis 2)
- NCLN (nicalin)
- NR2F6 (nuclear receptor subfamily 2 group F member 6)
- NR4A3 (nuclear receptor subfamily 4 group A member 3)
- NUDT13 (nudix hydrolase 13)
- PIM1 (Pim-1 proto-oncogene, serine/threonine kinase)
- PPM1D (protein phosphatase, Mg2+/Mn2+ dependent 1D)
- PSMC4 (proteasome 26S subunit, ATPase 4)
- PTGER1 (prostaglandin E receptor 1)
- RAB17 (RAB17, member RAS oncogene family)
- RAB19 (RAB19, member RAS oncogene family)
- RAB31 (RAB31, member RAS oncogene family)
- RAB5B (RAB5B, member RAS oncogene family)
- RNASE4 (ribonuclease A family member 4)
- RPL22 (ribosomal protein L22)
- RPS9 (ribosomal protein S9)
- SDCBP2 (syndecan binding protein 2)
- SF3B4 (splicing factor 3b subunit 4)
- SLC6A9 (solute carrier family 6 member 9)
- SLCO1B1 (solute carrier organic anion transporter family member 1B1)
- SUPT5H (SPT5 homolog, DSIF elongation factor subunit)
- TAF1A (TATA-box binding protein associated factor, RNA polymerase I subunit A)
- THPO (thrombopoietin)
- VPS11 (VPS11 core subunit of CORVET and HOPS complexes)
- YAP1 (Yes1 associated transcriptional regulator)
- ZNF195 (zinc finger protein 195)

Fitness decreased (119):
FABP1, SMARCA4, CDK2, PLSCR2, ATP6V0E2, KIR2DS4, SLITRK4, RAD17, GPR155, PSMD11, KDM2A, ARID1A, DUS1L, SYT11, ATP6V1G2-DDX39B, H2AZ1, GLT8D1, NAA15, MYO1A, HNRNPH3, WWTR1, NFRKB, INHBA, APOA5, BAG6,
ABCB9, EIF5A, DNAI1, ATP10A, NIN, PSIP1, OR2H1, CSF1, CEACAM22P, ATP5MF-PTCD1, PSMD3, PHB2, CENPN, HNRNPA1L2, RNF34, HEXD-IT1, NDUFA10, EPHB1, CIB4, PPAN-P2RY11, ERCC2, GLRX2, C5, PSMA4, PTPA,
SNRPB, FCGR2C, ABCC3, HAUS1, PARP10, PDE7B, USP34, THAP12, CLCNKB, PSME1, ZNF234, RPL36A-HNRNPH2, BST1, ANAPC5, HNRNPH2, ATXN7, PAX8, KIFC1, ARPC1A, CASP8AP2, P2RY11, SMPDL3A, TWNK, SLC23A1, MRM2,
XCL2, EIF5AL1, NAPG, CENPU, ZNF91, ATP5F1C, TUBG1, SLC12A1, BST2, SUPT16H, SULT1C4, PDILT, R3HDM2, CDK13, SKA2, NFIB, TOPBP1, RFC2, LUC7L, PAFAH1B1, PSMB1, PNP, SUZ12, RECQL4, SFXN2,
TOMM40, PCDHA11, ADSS2, TUBGCP3, SLC6A16, CPN1, XCL1, DDX39B, SRCAP, ORAI2, PSMB6, KHDRBS1, MED14, PABPN1, KMT2C, SNRPD1, MAP3K21, MRPS28, DHX30
